axonal fasciculation
Homo sapiens, Harmonizome dataset GO Biological Process Annotations 2025

The collection of axons into a bundle of rods, known as a fascicle. (Gene Ontology, GO_0007413)

Link: http://amigo.geneontology.org/amigo/term/GO:0007413
Set type: biological process
Association: gene-biological process associations from curated gene annotations
Measurement: association by literature curation

Genes (13):
AMIGO1 ARHGAP35 CDK5R1 CNTN4 CRTAC1 EPHA3 EPHA4 EPHB2 EPHB3 MEGF8 NRCAM RTN4 SEMA5A
